PD229587
Homo sapiens, Probes & Drugs

Targets (7):
- SMN1 (survival of motor neuron 1, telomeric): biochemical pActivity 4.75
- ALDH1A1 (aldehyde dehydrogenase 1 family member A1): biochemical pActivity 4.4
- HSD17B10 (hydroxysteroid 17-beta dehydrogenase 10): biochemical pActivity 4.5
- RAB9A (RAB9A, member RAS oncogene family): biochemical pActivity 5.45
- KDM4E (lysine demethylase 4E): biochemical pActivity 4.55
- RECQL (RecQ like helicase): biochemical pActivity 7.0
- NPC1 (NPC intracellular cholesterol transporter 1): biochemical pActivity 5.6
